Relations of Homo sapiens STEAP1 in curated interaction databases, through Pathway Commons

STEAP1 interacts with B3GAT1 (BioGRID) [PMID 34079125]; CD81 (IntAct) [PMID 32900848]; GOLPH3 (IntAct/BioGRID) [PMID 27173435]; HNRNPL (BioGRID) [PMID 28611215]; PSMD2 (IntAct/BioGRID) [PMID 27107012]; STEAP1B (IntAct/BioGRID) [PMID 28514442, 33961781].